Gene set: SJRH30
Species: Homo sapiens
Database: Harmonizome dataset Sanger Dependency Map Cancer Cell Line Proteomics
Description: cell line derived from Rhabdomyosarcoma Metastasis (Cell Model Passports, SIDM01095)
Link: https://cellmodelpassports.sanger.ac.uk/passports/SIDM01095
Set type: cell line
Association: gene-cell line associations by differential expression of genes across cell lines
Measurement: protein expression by mass spectrometry

Higher abundance (99):
ACIN1, ADNP, AKAP8L, ALB, ALKBH5, ALYREF, ARAP1, ARID2, BAZ1B, BRD4, C19orf47, C1orf174, CDK4, CDON, CMSS1, CRACR2B, CTDSPL2, DAAM1, DDX23, ELAC2, FABP5P11, FBL, FGD4, FLNC, FOXK2,
GATM, GBF1, GTF3C3, HIBCH, HMG20A, HNRNPD, HNRNPH1, HNRNPK, HNRNPL, HNRNPM, HNRNPR, KIF18A, LIG3, LOC101928572, LOC646626, MATR3, MFAP1, MYL4, MYL6B, NCAPD3, NES, NONO, NPM3, NSMCE4A, NTN5,
NUCLEOLIN, NUP93, PARP1, PDS5B, PHF14, PIP4K2C, PLD3, PLEKHA1, POLDIP3, POLR2C, PPP1R14B, PTBP2, RAD21, RAI1, RAVER2, RBM28, RBM39, RIPK1, SAP18, SCAF4, SFPQ, SHMT2, SMC1A, SMC3, SNRPA,
SNRPD3, SON, SPOUT1, SRL, SRRT, STAG2, SUFU, TAF5, TARDBP, TMEM11, TOP1, TRIB1, TSFM, TSPAN3, UBN1, USP36, USP39, UXS1, WIZ, WTAP, ZC3H11B, ZC3H13, ZC3HAV1L, ZNF512

Lower abundance (98):
UBAP1 ETFB CNTLN PPFIBP1 EXOC3 CCDC88C FGFBP1 LOC102723922 TST AMIGO2 ARF6 OCRL UQCC3 MGST1 RPL15P19 PER1 TFB1M IL17RA NR4A2 SUCLG2 SMG9 SLC26A2 NAA38 NACAD RNF181
PPA2 MCUR1 TMED5 PDCD2 HMGCL DECR1 CHD1L KIT MAP3K7 GPRC5A ABCB10 RAB5A EHBP1L1 EXOC2 GALE HNRNPF HIRIP3 ANKRD54 DNAAF5 STK24 CXorf38 ALDH16A1 ZC3HAV1 GOLT1B PAAF1
LGR4 DIP2A SERPINA10 GNA13 HSD17B8 PMVK TPM3 ETV6 IRS2 TFAP2B MRPL51 SAC3D1 GPC6 DNAJC19 ANAPC5 ZFAND5 LARP4B LAMTOR3 LDB3 TAX1BP3 TRAPPC1 S100A10 MICALL1 NLRP2 NR3C1
MECR DAPK3 HMMR CEP76 ZNF316 ZMIZ1 PDCD6 TCN2 ITGA11 CD109 RPL22L1 PALD1 XYLT2 CDKAL1 CD2AP MYL6 LOC105369582 VPS41 XPR1 NUBPL GPD2 CACUL1 MTFP1
